Transcription factor: BCL6B (BCL6B transcription repressor)
Species: Homo sapiens
Database: ChEA3 tissue library, circulatory
Content: genes co-expressed with the factor in samples of this tissue

Co-expressed genes (300):
CDH5 GRAP RASIP1 ECSCR FGD5 ESAM EHD4 TAL1 ERG SH2D3C SEC14L1 ARHGEF15 MAP3K3 RP11-864I4.1 TIPE1 GFOD2 PDGFB S1PR1 ICAM2 HIP1R PLXNA2 FRMD4B ROBO4 MFNG PECAM1
SH3TC1 TIE1 RGS3 CCM2L HHEX NRARP MAML3 TGFBRAP1 CCNJL SOX7 SHROOM2 MERTK L3MBTL3 ZSCAN16 PSORS1C1 ADAM15 KIAA1671 PKIG N4BP3 TDRD10 SCARF1 TAMALIN PPM1F PRKCH FAM43A
PCDH12 ZNF618 SHROOM4 ITPKB LYL1 TSPAN15 TXNRD2 HYAL2 SH2B3 MCAM PARVB C1orf115 GRAPL CDYL2 PLCG1 SLC35F2 RGL2 STYK1 MAP3K11 CD93 MMRN2 CAPN11 SLC29A1 TSPAN14 PPP1R16B
RAB15 SMAD1 RAPGEF1 CLEC14A ARAP3 FBLIM1 ABI3 BEND7 ZCCHC18 CASP6 SHE DOCK4 GNAI2 PRXL2A FAM124B DIPK1B PGF ARVCF NRROS ARHGAP31 EGFL7 KDR DYSF PCDH1 EPHB2
BMX CCDC88C ZMYND8 HTR1B NOTCH4 SLC5A4 TRIM47 CTBP2 BCR FRAT2 SLC45A3 GIMAP6 SRGAP2 ACVRL1 TAOK2 RGS12 AC255361.1 SIPA1 CPPED1 RHOJ LATS2 DOCK6 SNCA CYRIA GPR143
TMEM88 HOXA9 UVRAG MAP4K2 FBXL19 BEX4 ARHGAP27 DMTN SNRK LRRC8A VASH1 ARSL TMEM255B GIT1 CASP7 INPP5D TECPR1 CYTH2 SEMA6B VSIG2 BMP6 ZNF438 CERK EFNB2 CPNE2
TMEM39B CBX2 TM4SF1 MOV10L1 F11R MEX3A NOS3 ADCY4 VPS72 REPIN1 MECOM LUZP1 DOCK9 SWAP70 SLC44A4 ARRB1 AFAP1L1 USHBP1 DCHS1 CARD8 NBEAL2 LRRC8C CARD10 THSD1 TNFRSF10B
HOXB7 SNCAIP CDK9 PREX1 NES PRKD2 RTL10 FLNB JADE3 RP11-322E11.6 STAB1 FES HOXD4 MDFI ARHGEF28 IGF2BP1 EPS8L1 SPAAR S100A16 GNG11 TP53 GBGT1 EXOC6 EIF2B2 MYCT1
TRAF7 ZNF521 DIPK2B ECE1 HCLS1 PNP HECTD3 WSCD1 ZC4H2 NOTCH1 SPTBN5 INKA1 FAM171A1 PIM3 GBA2 ADGRG1 PRR29 GRIK4 LIMD2 HOXB4 CRIP2 JUP TEAD2 ZDHHC13 WWC3
TM4SF18 TRIM65 BCAR1 PODXL CCNJ MYO1D SPNS2 FNBP1L APLN CAV1 IPO11 AGPAT5 SEMA3F KIF26A RHOB PTPRE NOD1 PLXND1 PALMD HSPG2 GMPR TCN2 MARCKSL1 STX3 TXNDC5
CLEC1A TMEM140 XXYLT1 GIMAP1 HOXD8 FERMT3 PKN3 ZBTB40 ZBTB39 LRRC70 SULT1C4 NINL COL18A1 ME3 CASP12 PURG FAR2 GRB10 CDCA7L GLYR1 EDN1 ZFTA PTTG1IP TNFRSF10C CLDN7
APH1A HOXA6 FRAT1 ZNF496 THBS1 ZNF792 ZCCHC3 HECW2 HOXB6 KIF13B EPHB4 MMS19 SH3BP5 NECAP2 ATXN7L3 MSN DAB2IP SPRING1 EFNA4 GIMAP8 HOXA11 ABCA3 E2F4 CRACDL SLC25A29
